Precursor T-cell lymphoblastic lymphoma
Homo sapiens, DisGeNET, all sources

UMLS: C1292758
Class: Neoplastic Process

Score below 0.1, mostly text-mined (30):
FGFR1, PDGFRB, TLX1, NRAS, ZMYM2, ABL1, ALB, BCL2, CD33, CD79A, CR2, ICAM1, JAK2, KIT, KRT7, MPO, MSH2, NINJ1, NOTCH1, PDGFRA, PTPN11, TAL1, TP53, TPR, OLIG2,
SEC31A, TRAJ61, SCLY, C12orf42, CEP85L
